# nuclear type mitochondrial complex I deficiency 27

Organism: Drosophila melanogaster
Source: Alliance of Genome Resources disease annotations
Evidence codes: IEA electronic annotation

A nuclear type mitochondrial complex I deficiency that has material basis in homozygous or compound heterozygous mutation in the MTFMT gene on chromosome 15q22.31.

Associated genes (1):
- CG1750 (uncharacterized protein): implicated via orthology, IEA based on MTFMT (Hsa)

Identifier: DOID:0112090
Synonyms: MC1DN27
Parent terms: is a autosomal recessive disease; is a nuclear type mitochondrial complex I deficiency
